Structure: peripheral nerve fiber
Species: Mus musculus
Database: Alliance of Genome Resources curated wild-type expression
Identifier: EMAPA:38320
Parent terms: part of peripheral nervous system
Aspect: anatomical structure

Genes expressed here (7):
- Prph (peripherin): (TS28, immunohistochemistry) PMID:30793310; (TS28, immunohistochemistry) PMID:27162350; 5 more
- Acta2 (actin alpha 2, smooth muscle, aorta): (TS28, immunohistochemistry) PMID:30793310
- Calca (calcitonin/calcitonin-related polypeptide, alpha): (TS27, immunohistochemistry) PMID:16142452; (TS26, immunohistochemistry) PMID:16142452; 3 more
- Tac1 (tachykinin 1): (TS27, immunohistochemistry) PMID:16142452; (TS24, immunohistochemistry) PMID:16142452; 2 more
- Nefh (neurofilament, heavy polypeptide): (TS22, immunohistochemistry) PMID:27162350; (TS28, immunohistochemistry) PMID:27162350; 3 more
- Syn1 (synapsin I): (TS28, immunohistochemistry) PMID:25368159; (TS26, immunohistochemistry) PMID:25368159; 1 more
- Trpv1 (transient receptor potential cation channel, subfamily V, member 1): (TS23, immunohistochemistry) PMID:16142452; (TS27, immunohistochemistry) PMID:16142452; 4 more
